invasive growth in response to glucose limitation (GO:0001403)
Saccharomyces cerevisiae, YeastEnrichr library GO Biological Process 2018

Set type: genes annotated to a Gene Ontology biological process

Genes (43):
- ASC1 (40S ribosomal protein RACK1 ASC1)
- CDC42 (Rho family GTPase CDC42)
- DIA1 (Dia1p)
- DIA2 (DNA-binding SCF ubiquitin ligase subunit DIA2)
- DIA3 (putative acid phosphatase DIA3)
- DSE1 (Dse1p)
- EMP70 (Emp70p)
- FIG2 (Fig2p)
- FLO10 (Flo10p)
- FLO11 (Flo11p)
- FUS3 (mitogen-activated serine/threonine-protein kinase FUS3)
- GAL83 (Gal83p)
- GPA2 (guanine nucleotide-binding protein subunit alpha)
- GPB1 (Gpb1p)
- GPB2 (Gpb2p)
- GPG1 (Gpg1p)
- GPR1 (Gpr1p)
- KSS1 (mitogen-activated serine/threonine-protein kinase KSS1)
- NCS2 (Ncs2p)
- OSH3 (oxysterol-binding protein related protein OSH3)
- POF1 (nicotinamide-nucleotide adenylyltransferase)
- PTP1 (tyrosine protein phosphatase PTP1)
- RGA1 (GTPase-activating protein RGA1)
- RIM20 (Rim20p)
- RIM21 (Rim21p)
- RIM8 (Rim8p)
- RXT2 (Rxt2p)
- SIP2 (Sip2p)
- SNF1 (AMP-activated serine/threonine-protein kinase catalytic subunit SNF1)
- SPT3 (transcriptional regulator SPT3)
- STE11 (mitogen-activated protein kinase kinase kinase STE11)
- STE12 (homeodomain family transcription factor STE12)
- STE20 (mitogen-activated protein kinase kinase kinase kinase STE20)
- STE4 (G protein subunit beta)
- STE5 (Ste5p)
- STE7 (mitogen-activated protein kinase kinase STE7)
- TEC1 (Tec1p)
- TMN2 (Tmn2p)
- TMN3 (Tmn3p)
- TPK2 (cAMP-dependent protein kinase catalytic subunit TPK2)
- UBA4 (Uba4p)
- URM1 (ubiquitin-related modifier URM1)
- WHI3 (mRNA-binding protein WHI3)
